Gaucher's disease perinatal lethal
Mus musculus, Alliance of Genome Resources disease annotations

A Gaucher's Disease characterized by perinatal lethality and rapid progression of neurological deterioration that has material basis in homozygous or compound heterozygous mutation in the GBA1 gene on chromosome 1q22.

Identifier: DOID:0110960
Synonyms: Gaucher disease, collodion type; Gaucher disease, fetal; GAUCHER DISEASE, PERINATAL LETHAL
Parent terms: is a Gaucher's disease
Evidence codes: IEA electronic annotation

Associated genes (1):
- Gba1 (glucosylceramidase beta 1): implicated via orthology, IEA based on GBA1 (Hsa)
